Organism: Caenorhabditis elegans
Source: Alliance of Genome Resources disease annotations
Evidence codes: IEA electronic annotation

Associated genes (2):
- rft-2 (Riboflavin transporter;Riboflavin transporter rft-2): implicated via orthology, IEA based on SLC52A3 (Hsa)
- rft-1 (Riboflavin transporter rft-1): implicated via orthology, IEA based on SLC52A3 (Hsa)

Disease: Fazio-Londe disease
A progressive bulbar palsy that is characterized by motor, sensory and cranial neuronopathy and that has material basis in homozygous mutation in the C20ORF54 gene on chromosome 20p13.
Identifier: DOID:0080632
Synonyms: childhood progressive bulbar palsy; Fazio Londe syndrome; progressive bulbar palsy of childhood; riboflavin transporter deficiency neuronopathy
Parent terms: is a autosomal recessive disease; is a progressive bulbar palsy
